Phenotype: abnormal respiratory motile cilium physiology
Species: Mus musculus
Database: Mouse Genome Informatics, Mammalian Phenotype annotations of single-gene genotypes
Description: any functional anomaly of the multiple epithelial tiny, motile hair-like projections, which have a variable arrangement of axonemal microtubules, contains molecular motors, and beat with a characteristic whip-like pattern that promote transport of fluids and other cells across the epithelium of the respiratory tract; may include alterations in ciliary beating pattern or frequency
Identifier: MP:0011055
Synonyms: abnormal airway cilia physiology; abnormal airway cilium physiology; abnormal respiratory cilia physiology; abnormal respiratory cilium physiology; abnormal respiratory tract cilia physiology; abnormal respiratory tract cilium physiology
Parent terms: is a abnormal motile cilium physiology; is a abnormal respiratory epithelium physiology
Child terms with annotated genes: immotile respiratory cilia (21)

Genes whose perturbation gives this phenotype (26):
- Hydin (HYDIN, axonemal central pair apparatus protein): Hydin<hy3-Tg(Bdnf)459Ove>/Hydin<hy3-Tg(Bdnf)459Ove> PMID:18250199; Hydin<hy3>/Hydin<hy3> PMID:18250199
- Ttll1 (tubulin tyrosine ligase-like 1): Ttll1<tm1Seto>/Ttll1<tm1Seto> PMID:20498047
- b2b227Clo: b2b227Clo/b2b227Clo
- Clxn (calaxin): Clxn<tm1.1Osb>/Clxn<tm1.1Osb> PMID:31240264
- Spef2 (sperm flagellar 2): Spef2<bgh>/Spef2<bgh> PMID:21715716
- Drc4 (dynein regulatory complex subunit 4): Gas8<Gt(CH0760)Wtsi>/Gas8<Gt(CH0760)Wtsi> PMID:27472056
- b2b2059Clo: b2b2059Clo/b2b2059Clo
- Odad2 (outer dynein arm docking complex subunit 2): Odad2<b2b643Clo>/Odad2<b2b643Clo> PMID:23849778; Odad2<b2b227.1Clo>/Odad2<b2b227.1Clo>
- Ak7 (adenylate kinase 7): Ak7<Tg(tetO-Hmox1)67Sami>/Ak7<Tg(tetO-Hmox1)67Sami> PMID:18776131
- Nme7 (NME/NM23 family member 7): Nme7<Gt(OST31116)Lex>/Nme7<Gt(OST31116)Lex> PMID:20080492
- Dnah11 (dynein, axonemal, heavy chain 11): Dnah11<b2b598Clo>/Dnah11<b2b598Clo>; Dnah11<b2b1279Clo>/Dnah11<b2b1279Clo>; Dnah11<b2b1727Clo>/Dnah11<b2b1727Clo>; 1 more
- Tekt2 (tektin 2): Tekt2<Gt(OST12401)Lex>/Tekt2<Gt(OST12401)Lex> PMID:15340058
- b2b1929Clo: b2b1929Clo/b2b1929Clo
- Dnaaf5 (dynein, axonemal assembly factor 5): Dnaaf5<em1Slb>/Dnaaf5<em1Slb> PMID:37104040
- Pierce1 (piercer of microtubule wall 1): Pierce1<tm2b(EUCOMM)Wtsi>/Pierce1<tm2b(EUCOMM)Wtsi> PMID:34715025
- Daw1 (dynein assembly factor with WDR repeat domains 1): Daw1<b2b1116Clo>/Daw1<b2b1116Clo>
- b2b1146Clo: b2b1146Clo/b2b1146Clo
- Odad3 (outer dynein arm docking complex subunit 3): Odad3<b2b1885Clo>/Odad3<b2b1885Clo>
- Dnah5 (dynein, axonemal, heavy chain 5): Dnah5<hlb612>/Dnah5<hlb612> PMID:18037990; Dnah5<b2b016Clo>/Dnah5<b2b016Clo>
- Cfap54 (cilia and flagella associated protein 54): Cfap54<Gt(IST10309B2)Tigm>/Cfap54<Gt(IST10309B2)Tigm> PMID:26224312
- Dnaaf4 (dynein axonemal assembly factor 4): Dnaaf4<tm1.2Jjlo>/Dnaaf4<tm1.2Jjlo> PMID:23872636
- Ap1b1 (adaptor protein complex AP-1, beta 1 subunit): Ap1b1<b2b1660Clo>/Ap1b1<b2b1660Clo>
- Pcsk5 (proprotein convertase subtilisin/kexin type 5): Pcsk5<b2b1549Clo>/Pcsk5<b2b1549Clo>
- Drc1 (dynein regulatory complex subunit 1): Drc1<em1Mngx>/Drc1<em1Mngx> PMID:34169321; Drc1<em2Mngx>/Drc1<em2Mngx> PMID:34169321; Drc1<em3Mngx>/Drc1<em3Mngx> PMID:34169321
- Ropn1l (ropporin 1-like): Ropn1l<Gt(OST20298)Lex>/Ropn1l<Gt(OST20298)Lex> PMID:22021175
- Spag17 (sperm associated antigen 17): Spag17<tm1d(KOMP)Wtsi>/Spag17<tm1d(KOMP)Wtsi> PMID:23418344

Further genes annotated to more specific terms (9):
- Dnai2 (dynein axonemal intermediate chain 2)
- Ciroz (ciliated left-right organizer protein containing ZP-N domains)
- Dnaaf11 (dynein axonemal assembly factor 11)
- b2b1700Clo
- Cntrl (centriolin)
- Dnaaf2 (dynein, axonemal assembly factor 2)
- Ccdc39 (coiled-coil domain containing 39)
- Dnaaf3 (dynein, axonemal assembly factor 3)
- Dnai1 (dynein axonemal intermediate chain 1)
